# GOBP_GLUCOCORTICOID_BIOSYNTHETIC_PROCESS

Organism: Mus musculus
Source: MSigDB 2026.2.Mm, GO biological process

glucocorticoid biosynthetic process

Members (22):
Hsd11b1, Bmp5, Pomc, Star, Cacna1h, Mc2r, Hsd3b1, Rest, Nr5a2, Cyp11b2, Nr3c1, Cyp11b1, Dgkq, Crh, Atp1a1, Bmp2, H6pd, Cyp21a1, Wnt4, Dkk3, Cyp11a1, Cyp17a1

Exact source: GO:0006704
